dacryoadenitis
Homo sapiens, Harmonizome dataset DISEASES Text-mining Gene-Disease Association Evidence Scores

Set type: disease
Association: gene-disease associations from automated text-mining of biomedical literature
Measurement: association by text-mining

Genes (47):
HSPG2, PMVK, APOF, AQP5, B4GALNT2, TADA3, CD4, AVIL, XCL1, CTSZ, FKBP2, XCR1, VIL1, CTSS, CLCN2, CD3E, TADA1, PIGR, SLC12A1, CST4, IFNAR1, S100A6, IL21, AQP3, CCL20,
SLC17A5, AQP4, IRF5, CXCR5, FOXP3, CD68, THY1, RAG1, CD80, PIP, CLU, KITLG, ST8SIA2, CCR7, SOCS3, IL1B, S100A9, PTPRC, KRT5, IL17A, TNFSF13B, CRP
